Organism: Mus musculus
Source: miEAA, miRWalk GO mature

microRNAs (41):
- mmu-let-7b-5p
- mmu-miR-124-3p
- mmu-mir-132
- mmu-miR-132-3p
- mmu-miR-133a-3p
- mmu-miR-135a-5p
- mmu-miR-136-5p
- mmu-miR-142a-3p
- mmu-miR-149-5p
- mmu-miR-15a-5p
- mmu-miR-16-5p
- mmu-miR-17-5p
- mmu-miR-181a-5p
- mmu-miR-18a-5p
- mmu-miR-190a-5p
- mmu-miR-19b-3p
- mmu-miR-1a-3p
- mmu-miR-205-5p
- mmu-miR-20a-5p
- mmu-miR-214-3p
- mmu-miR-216a-5p
- mmu-miR-217-5p
- mmu-miR-21a-5p
- mmu-miR-223-3p
- mmu-miR-24-3p
- mmu-miR-26a-5p
- mmu-miR-297a-5p
- mmu-miR-301b-3p
- mmu-miR-30e-5p
- mmu-miR-324-3p
- mmu-miR-335-5p
- mmu-miR-340-5p
- mmu-miR-34b-5p
- mmu-miR-362-5p
- mmu-miR-425-5p
- mmu-miR-486a-5p
- mmu-miR-541-5p
- mmu-miR-758-3p
- mmu-miR-7b-5p
- mmu-miR-9-5p
- mmu-miR-96-5p

microRNA set: GO0031175 neuron projection development
